Transcription factor: TIGD3 (tigger transposable element derived 3)
Species: Homo sapiens
Database: ChEA3 tissue library, brain
Content: genes co-expressed with the factor in samples of this tissue

Co-expressed genes (300):
RPL12P34, LARP7P4, CT45A11P, RP11-96J19.4, AC019178.2, CD7, RP11-24M17.5, RP11-417N10.5, GPR20, AC133141.1, AC010731.4, RP11-63K6.4, CCL3L1, RP11-325O24.1, TIMD4, HSBP1P1, GTF2IP5, PCBP2, TPM3P2, RANBP1, PRELID3BP10, H2AZP3, RP11-298A10.1, YBX1P2, RPL7A,
RPL32, RP11-535I24.2, SIT1, RP11-80H5.5, CTD-2028E8.1, RAD9A, RPL11, RPS26, SPTLC1P5, RPS13, C19orf84, DDX55P1, H3-3A, PPY, HNRNPM, RPL36AL, RPL23AP77, YBX1, BEND5, NAP1L1P3, FAU, IDH2, RPSA, AC108059.1, RPS5,
OR4C10P, SOX3, RPL10, TBL1YP1, PTMS, PTMA, RPS21, RPL13A, NAA38, RPL12P37, UBE2NP1, RPL19, RPL22, LSM4, FCAMR, OR10H1, ZNF503, CTB-63M22.1, RPL18A, AC016739.2, SLC25A6, LMNB1, RPS16, HNRNPA3P6, RPL13,
COX5A, ATP5MC1, STAB1, NACA, AC010970.2, AC090498.1, MSI1, FAM8A2P, RPL36, HOXC4, AC107983.4, CSNK1A1P3, TMA7, RPS19, RPL12, BCL7A, MARCKSL1, RPL35, RPS2, NT5C3B, LOC102724594, PDCD5, GABARAP, RP1-315G1.1, MEX3A,
NAP1L1P1, RPL23A, DCTPP1, RPL24, RPS20, KMT5C, PIGL, FBL, ATP5MC3, EID1, MAPK7, IGDCC3, BANF1P3, GYPC, TKT, RP11-864N7.2, BAGE2, CTC-260F20.3, CBX1, RPL38, ATP5F1AP2, IRX3, HOXB4, HNRNPD, TIMM50,
SNX5P1, RP11-963H4.2, AC008155.1, BLOC1S1, SNRPF, RPL18, RPS24, PIERCE1, RPL31, RP11-57C13.5, NDUFA6, AP4M1, SMARCA4, ATP5MG, AC006386.1, AC012005.1, RALY, LENG1, OR1G1, ZNF729, RAC3, RPSAP60, YIPF2, RP5-928E24.4, ATP5ME,
C11orf98, C19orf25, PABPN1, NACA4P, UNC93B5, SPATA16, EIF4A2P5, ANAPC11, ZNF90, CENPV, RP11-621K7.1, RPL14, RPS23, ENSAP2, POP7, NDUFB11, RP11-1042B17.1, GADD45GIP1, RP11-24C14.1, RNF7, FMC1, RP11-314A20.1, RP11-36C20.1, MED24, CTC-470C15.1,
PCBP1, RP4-765C7.2, PGP, RPS12, NAT14, SELENOH, CCDC86, REX1BD, RPL37A, NDUFC2-KCTD14, FSCN3, KLHL23, RPS8, RPLP0P2, TRAPPC2L, UFD1, PA2G4, NDUFB6, ECI1, ADISSP, RP5-1168A5.1, MTND5P21, RPL6, CIBAR1P1, TMEM200B,
RP11-84O12.2, KCTD11, RP3-417G15.1, SCAND1, HSPE1P18, RP11-449D8.3, RPL36A, RPS17, TRAV15, RP11-110F24.1, OR8K5, TRBV24OR9-2, RP11-529J17.5, RPL17, MADCAM1, OR5J2, OR51A9P, RP11-719C20.1, AC073987.2, TRBV23OR9-2, OR8I1P, SLC25A1P4, EMC6, TRAJ43, RP11-375D13.1,
DNAAF11P1, AL353997.11, MTND5P34, AC132479.4, OR4Q2, TRBV22OR9-2, IGHVII-74-1, RP11-79J24.1, AC011233.2, AC138472.4, CDCA4P3, CYP2C59P, FAM231C, SLC29A4P2, RP6-14C6.3, MRPS17P3, RP11-419N10.6, OR6C72P, CH17-184J24.2, CH17-60O17.1, RP11-678G14.6, RP11-153F5.2, RAB11AP2, RP11-569H17.1, RP1-90J4.2,
RP11-170L3.2, RP11-557C9.3, RP11-1267H10.4, MTCO2P3, RP11-405P11.1, OR5T1, AL591704.9, IGHVIII-25-1, RP5-964H19.4, RP11-639F1.1, TRAJ53, PGBD4P5, OR10AK1P, IGHVIII-5-1, RP11-618I10.3, RP11-324E6.4, CHEK2P5, AC114755.2, RP11-716D19.1, TRAJ57, RP11-136B18.1, TIMM8BP1, RP11-478L17.1, OR5AL2P, FAM8A5P,
RP11-736G13.2, RP11-1324A7.2, RP11-646E18.3, CSTP2, AC005794.1, RP11-1O2.2, OR6K4P, RP11-345J4.5, CTD-2206N4.1, MRPS35P2, PRYP4, SMCO4P1, RP4-552O12.1, DEFB127, RP11-289E15.1, RP11-168J5.2, SUMO2P5, TRAJ61, RP11-143N13.4, AC009480.4, IGLV3-24, RP11-275O4.4, CLPTM1LP1, RP11-361A23.1, RP11-349G13.2
